# PTK6 Regulates RHO GTPases, RAS GTPase And MAP Kinases R-HSA-8849471

Organism: Homo sapiens
Source: Enrichr library Reactome 2022
Set type: genes taking part in a curated pathway
Resource: https://reactome.org/download-data

Genes (13):
- ELMO1 (engulfment and cell motility 1)
- ELMO2 (engulfment and cell motility 2)
- RHOA (ras homolog family member A)
- PTK6 (protein tyrosine kinase 6)
- PXDN (peroxidasin)
- HRAS (HRas proto-oncogene, GTPase)
- CRK (CRK proto-oncogene, adaptor protein)
- BCAR1 (BCAR1 scaffold protein, Cas family member)
- RNASE1 (ribonuclease A family member 1, pancreatic)
- ARHGAP35 (Rho GTPase activating protein 35)
- NRAS (NRAS proto-oncogene, GTPase)
- SYNGAP1 (synaptic Ras GTPase activating protein 1)
- DOCK1 (dedicator of cytokinesis 1)
